Organism: Mus musculus
Source: miEAA, GO Annotations indirect mature

microRNAs (73):
- mmu-miR-346-3p
- mmu-miR-362-5p
- mmu-miR-369-3p
- mmu-miR-297a-5p
- mmu-miR-466i-5p
- mmu-miR-30e-5p
- mmu-miR-124-3p
- mmu-miR-466m-5p
- mmu-miR-539-3p
- mmu-miR-340-5p
- mmu-miR-219a-5p
- mmu-miR-599
- mmu-miR-381-3p
- mmu-miR-26a-5p
- mmu-miR-7b-5p
- mmu-miR-466j
- mmu-miR-3089-5p
- mmu-miR-669m-3p
- mmu-miR-1a-3p
- mmu-miR-669n
- mmu-miR-466h-5p
- mmu-miR-669f-3p
- mmu-miR-425-5p
- mmu-miR-1912-3p
- mmu-miR-24-3p
- mmu-miR-466i-3p
- mmu-miR-1195
- mmu-miR-466l-5p
- mmu-miR-3065-5p
- mmu-miR-290a-5p
- mmu-miR-1264-3p
- mmu-miR-15a-5p
- mmu-miR-10a-5p
- mmu-miR-467f
- mmu-miR-29b-3p
- mmu-miR-324-3p
- mmu-miR-495-3p
- mmu-miR-292a-5p
- mmu-miR-296-3p
- mmu-miR-494-3p
- mmu-miR-362-3p
- mmu-miR-758-3p
- mmu-let-7b-5p
- mmu-miR-34b-5p
- mmu-miR-298-5p
- mmu-miR-466n-5p
- mmu-miR-1199-5p
- mmu-miR-692
- mmu-miR-133a-3p
- mmu-miR-181a-5p
- mmu-miR-669m-5p
- mmu-miR-339-5p
- mmu-miR-3090-5p
- mmu-miR-18a-5p
- mmu-miR-329-3p
- mmu-miR-466k
- mmu-miR-466l-3p
- mmu-miR-541-5p
- mmu-miR-1192
- mmu-miR-374b-5p
- mmu-miR-703
- mmu-miR-129-5p
- mmu-miR-5101
- mmu-miR-29a-3p
- mmu-miR-223-3p
- mmu-miR-466d-5p
- mmu-miR-706
- mmu-miR-29b-1-5p
- mmu-miR-592-5p
- mmu-miR-709
- mmu-miR-10b-5p
- mmu-miR-149-5p
- mmu-miR-876-5p

microRNA set: phosphatidylinositol-mediated signaling (GO:0048015)
